Oculomotor apraxia
Homo sapiens, Human Phenotype Ontology gene annotations

Ocular motor apraxia is a deficiency in voluntary, horizontal, lateral, fast eye movements (saccades) with retention of slow pursuit movements. The inability to follow objects visually is often compensated by head movements. There may be decreased smooth pursuit, and cancelation of the vestibulo-ocular reflex.

Identifier: HP:0000657
Synonyms: Ocular motor apraxia
Parent terms: is a Abnormality of eye movement; is a Apraxia

Genes with this phenotype in their diseases (128):
- ABCD1 (ATP binding cassette subfamily D member 1): X-linked cerebral adrenoleukodystrophy (ORPHA:139396, occasional)
- AFG3L2 (AFG3 like matrix AAA peptidase subunit 2): Early-onset spastic ataxia-myoclonic epilepsy-neuropathy syndrome (ORPHA:313772, frequent); spastic ataxia 5 (OMIM:614487, 1/1)
- AHI1 (Abelson helper integration site 1): Joubert syndrome with ocular anomaly (ORPHA:220493, very frequent); Joubert syndrome 3 (OMIM:608629, 4/4); Isolated Joubert syndrome (ORPHA:475, very frequent)
- APP (amyloid beta precursor protein): Early-onset autosomal dominant Alzheimer disease (ORPHA:1020, occasional)
- APTX (aprataxin): ataxia, early-onset, with oculomotor apraxia and hypoalbuminemia (OMIM:208920, 12/14)
- ARL13B (ARF like GTPase 13B): Isolated Joubert syndrome (ORPHA:475, very frequent); Joubert syndrome 8 (OMIM:612291, 4/4)
- ARL3 (ARF like GTPase 3): Isolated Joubert syndrome (ORPHA:475, very frequent); Joubert syndrome 35 (OMIM:618161, 1/4)
- ARMC9 (armadillo repeat containing 9): Isolated Joubert syndrome (ORPHA:475, very frequent)
- ATP1A2 (ATPase Na+/K+ transporting subunit alpha 2): Alternating hemiplegia of childhood (ORPHA:2131, occasional)
- ATP1A3 (ATPase Na+/K+ transporting subunit alpha 3): Alternating hemiplegia of childhood (ORPHA:2131, occasional)
- ATXN2 (ataxin 2): spinocerebellar ataxia type 2 (OMIM:183090)
- B9D1 (B9 domain containing 1): Isolated Joubert syndrome (ORPHA:475, very frequent); Joubert syndrome 27 (OMIM:617120, 2/2)
- B9D2 (B9 domain containing 2): Isolated Joubert syndrome (ORPHA:475, very frequent)
- BCR (BCR activator of RhoGEF and GTPase): Distal 22q11.2 microdeletion syndrome (ORPHA:261330, occasional)
- BLTP1 (bridge-like lipid transfer protein family member 1): Alkuraya-Kucinskas syndrome (OMIM:617822)
- BRAF (B-Raf proto-oncogene, serine/threonine kinase): cardiofaciocutaneous syndrome 1 (OMIM:115150)
- CACNA1A (calcium voltage-gated channel subunit alpha1 A): Alternating hemiplegia of childhood (ORPHA:2131, occasional)
- CACNA1G (calcium voltage-gated channel subunit alpha1 G): spinocerebellar ataxia 42, early-onset, severe, with neurodevelopmental deficits (OMIM:618087, 3/4)
- CBY1 (chibby 1, beta catenin antagonist): Isolated Joubert syndrome (ORPHA:475, very frequent)
- CC2D2A (coiled-coil and C2 domain containing 2A): Joubert syndrome with hepatic defect (ORPHA:1454, very frequent); Joubert syndrome 9 (OMIM:612285, 13/19); COACH Syndrome 2 (OMIM:619111, 1/1)
- CCT3 (chaperonin containing TCP1 subunit 3): neurodevelopmental disorder with speech or visual impairment and brain hypomyelination (OMIM:621034, 1/1)
- CEP104 (centrosomal protein 104): Isolated Joubert syndrome (ORPHA:475, very frequent); Joubert syndrome 25 (OMIM:616781, 3/3)
- CEP120 (centrosomal protein 120): Joubert syndrome with ocular anomaly (ORPHA:220493, very frequent); Isolated Joubert syndrome (ORPHA:475, very frequent); Joubert syndrome 31 (OMIM:617761, 1/4)
- CEP290 (centrosomal protein 290): Joubert syndrome 5 (OMIM:610188, 9/9)
- CEP41 (centrosomal protein 41): Joubert syndrome with ocular anomaly (ORPHA:220493, very frequent); Isolated Joubert syndrome (ORPHA:475, very frequent); Joubert syndrome 15 (OMIM:614464, 3/4)
- CHN1 (chimerin 1): Duane retraction syndrome (ORPHA:233, very frequent)
- COG8 (component of oligomeric golgi complex 8): COG8-congenital disorder of glycosylation (OMIM:611182, 1/1)
- CPLANE1 (ciliogenesis and planar polarity effector complex subunit 1): Joubert syndrome 17 (OMIM:614615, 9/10); Isolated Joubert syndrome (ORPHA:475, very frequent)
- CRKL (CRK like proto-oncogene, adaptor protein): Distal 22q11.2 microdeletion syndrome (ORPHA:261330, occasional)
- CSPP1 (centrosome and spindle pole associated protein 1): Joubert syndrome 21 (OMIM:615636, 4/18); Joubert syndrome with Jeune asphyxiating thoracic dystrophy (ORPHA:397715, frequent); Isolated Joubert syndrome (ORPHA:475, very frequent)
- CWF19L1 (CWF19 like cell cycle control factor 1): autosomal recessive spinocerebellar ataxia 17 (OMIM:616127, 1/1); Autosomal recessive cerebellar ataxia due to CWF19L1 deficiency (ORPHA:453521, frequent)
- DLAT (dihydrolipoamide S-acetyltransferase): pyruvate dehydrogenase E2 deficiency (OMIM:245348, 1/2)
- EBF3 (EBF transcription factor 3): Distal deletion 10q syndrome (ORPHA:96148, occasional)
- EEFSEC (eukaryotic elongation factor, selenocysteine-tRNA specific): neurodevelopmental disorder with progressive spasticity and brain abnormalities (OMIM:621102, 2/8)
- EXOSC3 (exosome component 3): pontocerebellar hypoplasia type 1B (OMIM:614678)
- FA2H (fatty acid 2-hydroxylase): Autosomal recessive spastic paraplegia type 35 (ORPHA:171629, frequent)
- GBA1 (glucosylceramidase beta 1): Gaucher disease-ophthalmoplegia-cardiovascular calcification syndrome (ORPHA:2072, occasional); Gaucher disease type II (OMIM:230900, 1/2)
- GPAA1 (glycosylphosphatidylinositol anchor attachment 1): Neurodevelopmental delay-seizures-ophthalmic anomalies-osteopenia-cerebellar atrophy syndrome (ORPHA:529665, frequent)
- GRID2 (glutamate ionotropic receptor delta type subunit 2): autosomal recessive spinocerebellar ataxia 18 (OMIM:616204, 3/3)
- H4C11 (H4 clustered histone 11): Tessadori-van Haaften neurodevelopmental syndrome 2 (OMIM:619759, 1/1)
- HECTD4 (HECT domain E3 ubiquitin protein ligase 4): neurodevelopmental disorder with seizures, spasticity, and complete or partial agenesis of the corpus callosum (OMIM:620250, 1/7)
- HYLS1 (HYLS1 centriolar and ciliogenesis associated): Isolated Joubert syndrome (ORPHA:475, very frequent)
- IFT172 (intraflagellar transport 172): short-rib thoracic dysplasia 10 with or without polydactyly (OMIM:615630, occasional)
- IFT74 (intraflagellar transport 74): Joubert syndrome 40 (OMIM:619582, 3/4); Isolated Joubert syndrome (ORPHA:475, very frequent)
- INPP5E (inositol polyphosphate-5-phosphatase E): Joubert syndrome 1 (OMIM:213300, 7/7); Joubert syndrome with ocular anomaly (ORPHA:220493, very frequent); Joubert syndrome with hepatic defect (ORPHA:1454, very frequent); 1 more
- ITPR1 (inositol 1,4,5-trisphosphate receptor type 1): Spinocerebellar ataxia type 29 (ORPHA:208513, frequent); spinocerebellar ataxia type 29 (OMIM:117360, 10/20)
- KATNIP (katanin interacting protein): Isolated Joubert syndrome (ORPHA:475, very frequent)
- KCNH1 (potassium voltage-gated channel subfamily H member 1): Zimmermann-Laband syndrome 1 (OMIM:135500, 1/6)
- KDM1A (lysine demethylase 1A): palatal anomalies-widely spaced teeth-facial dysmorphism-developmental delay syndrome (OMIM:616728, 1/3); Palatal anomalies-widely spaced teeth-facial dysmorphism-developmental delay syndrome (ORPHA:477993, occasional)
- KIAA0586 (KIAA0586): Joubert syndrome with Jeune asphyxiating thoracic dystrophy (ORPHA:397715, frequent); Isolated Joubert syndrome (ORPHA:475, very frequent)
- KIAA0753 (KIAA0753): Isolated Joubert syndrome (ORPHA:475, very frequent); Joubert syndrome 38 (OMIM:619476, 2/2)
- KRAS (KRas proto-oncogene, GTPase): cardiofaciocutaneous syndrome 1 (OMIM:115150)
- LAMA1 (laminin subunit alpha 1): ataxia - intellectual disability - oculomotor apraxia - cerebellar cysts syndrome (OMIM:615960); Ataxia-intellectual disability-oculomotor apraxia-cerebellar cysts syndrome (ORPHA:370022, frequent)
- MAFB (MAF bZIP transcription factor B): Duane retraction syndrome (ORPHA:233, very frequent)
- MAP2K1 (mitogen-activated protein kinase kinase 1): cardiofaciocutaneous syndrome 1 (OMIM:115150)
- MAP2K2 (mitogen-activated protein kinase kinase 2): cardiofaciocutaneous syndrome 1 (OMIM:115150)
- MAPK1 (mitogen-activated protein kinase 1): Distal 22q11.2 microdeletion syndrome (ORPHA:261330, occasional)
- MAPT (microtubule associated protein tau): Progressive supranuclear palsy-pure akinesia with gait freezing syndrome (ORPHA:240094, very rare)
- MAST1 (microtubule associated serine/threonine kinase 1): mega-corpus-callosum syndrome with cerebellar hypoplasia and cortical malformations (OMIM:618273, 1/6)
- MAU2 (MAU2 sister chromatid cohesion factor): Cornelia de Lange syndrome 7 (OMIM:621570, 1/16)
- MKS1 (MKS transition zone complex subunit 1): Joubert syndrome with ocular anomaly (ORPHA:220493, very frequent); Isolated Joubert syndrome (ORPHA:475, very frequent); Joubert syndrome 28 (OMIM:617121, 2/2)
- MRE11 (MRE11 double strand break repair nuclease): ataxia-telangiectasia-like disorder 1 (OMIM:604391, 2/2); Ataxia-telangiectasia-like disorder (ORPHA:251347, frequent)
- MT-TL2 (mitochondrially encoded tRNA leucine 2 (CUN)): Alternating hemiplegia of childhood (ORPHA:2131, occasional)
- MYO9A (myosin IXA): myasthenic syndrome, congenital, 24, presynaptic (OMIM:618198)
- MYT1L (myelin transcription factor 1 like): MYT1L-related developmental delay-intellectual disability-obesity syndrome (ORPHA:647799, very rare)
- NGLY1 (N-glycanase 1): Alacrimia-choreoathetosis-liver dysfunction syndrome (ORPHA:404454, occasional)
- NOTCH3 (notch receptor 3): autosomal recessive cerebral arteriopathy with subcortical infarcts and leukoencephalopathy 1 (OMIM:621295, 1/1)
- NPHP1 (nephrocystin 1): Joubert syndrome with renal defect (OMIM:609583); Joubert syndrome with renal defect (ORPHA:220497, very frequent)
- NUP54 (nucleoporin 54): dystonia 37, early-onset, with striatal lesions (OMIM:620427, 1/3)
- OFD1 (OFD1 centriole and centriolar satellite protein): Isolated Joubert syndrome (ORPHA:475, very frequent)
- PDE6D (phosphodiesterase 6D): Joubert syndrome 22 (OMIM:615665, 1/1); Isolated Joubert syndrome (ORPHA:475, very frequent)
- PEX10 (peroxisomal biogenesis factor 10): Autosomal recessive ataxia due to PEX10 deficiency (ORPHA:247815)
- PEX2 (peroxisomal biogenesis factor 2): peroxisome biogenesis disorder 5B (OMIM:614867)
- PEX6 (peroxisomal biogenesis factor 6): Autosomal recessive spinocerebellar ataxia-blindness-deafness syndrome (ORPHA:95433)
- PGAP2 (post-GPI attachment to proteins 2): Hyperphosphatasia-intellectual disability syndrome (ORPHA:247262, occasional)
- PGAP3 (post-GPI attachment to proteins phospholipase 3): Hyperphosphatasia-intellectual disability syndrome (ORPHA:247262, occasional)
- PIBF1 (progesterone immunomodulatory binding factor 1): Isolated Joubert syndrome (ORPHA:475, very frequent); Joubert syndrome 33 (OMIM:617767, 3/5)
- PIGL (phosphatidylinositol glycan anchor biosynthesis class L): Hyperphosphatasia-intellectual disability syndrome (ORPHA:247262, occasional)
- PIGO (phosphatidylinositol glycan anchor biosynthesis class O): Hyperphosphatasia-intellectual disability syndrome (ORPHA:247262, occasional)
- PIGV (phosphatidylinositol glycan anchor biosynthesis class V): Hyperphosphatasia-intellectual disability syndrome (ORPHA:247262, occasional)
- PIGW (phosphatidylinositol glycan anchor biosynthesis class W): Hyperphosphatasia-intellectual disability syndrome (ORPHA:247262, occasional)
- PIGY (phosphatidylinositol glycan anchor biosynthesis class Y): Hyperphosphatasia-intellectual disability syndrome (ORPHA:247262, occasional)
- PIK3R5 (phosphoinositide-3-kinase regulatory subunit 5): Spinocerebellar ataxia with axonal neuropathy type 2 (ORPHA:64753, frequent); ataxia with oculomotor apraxia type 3 (OMIM:615217, 3/4)
- PMPCA (peptidase, mitochondrial processing subunit alpha): Autosomal recessive cerebelloparenchymal disorder type 3 (ORPHA:1170, frequent)
- PNKP (polynucleotide kinase 3'-phosphatase): Ataxia-oculomotor apraxia type 4 (ORPHA:459033, frequent); ataxia - oculomotor apraxia type 4 (OMIM:616267, 11/11)
- PNPT1 (polyribonucleotide nucleotidyltransferase 1): spinocerebellar ataxia type 25 (OMIM:608703, 1/11)
- PSEN1 (presenilin 1): Early-onset autosomal dominant Alzheimer disease (ORPHA:1020, occasional)
- PSEN2 (presenilin 2): Early-onset autosomal dominant Alzheimer disease (ORPHA:1020, occasional)
- RHOBTB2 (Rho related BTB domain containing 2): Alternating hemiplegia of childhood (ORPHA:2131, occasional)
- RNU6ATAC (RNA, U6atac small nuclear): Mendez-Johnson immunoneurologic syndrome (OMIM:621585, 1/1)
- RORA (RAR related orphan receptor A): intellectual developmental disorder with or without epilepsy or cerebellar ataxia (OMIM:618060, 1/13)
- RPGRIP1L (RPGRIP1 like): Joubert syndrome with renal defect (ORPHA:220497, very frequent); Joubert syndrome 7 (OMIM:611560, 6/7); Joubert syndrome with hepatic defect (ORPHA:1454, very frequent); 1 more
- RPS6KC1 (ribosomal protein S6 kinase C1): neurodevelopmental disorder with spasticity, thin corpus callosum, and decreased brain white matter (OMIM:621460, 1/1)
- SALL4 (spalt like transcription factor 4): Duane retraction syndrome (ORPHA:233, very frequent)
- SCN2A (sodium voltage-gated channel alpha subunit 2): Alternating hemiplegia of childhood (ORPHA:2131, occasional)
- SETX (senataxin): Spinocerebellar ataxia with axonal neuropathy type 2 (ORPHA:64753, frequent); spinocerebellar ataxia, autosomal recessive, with axonal neuropathy 2 (OMIM:606002, 18/47)
- SLC1A3 (solute carrier family 1 member 3): Alternating hemiplegia of childhood (ORPHA:2131, occasional)
- SLC2A1 (solute carrier family 2 member 1): Alternating hemiplegia of childhood (ORPHA:2131, occasional)
- SLC30A9 (solute carrier family 30 member 9): psychomotor regression-oculomotor apraxia-movement disorder-nephropathy syndrome (OMIM:617595, 6/6)
- SORL1 (sortilin related receptor 1): Early-onset autosomal dominant Alzheimer disease (ORPHA:1020, occasional)
- SOX3 (SRY-box transcription factor 3): X-linked intellectual disability with isolated growth hormone deficiency (ORPHA:67045, occasional)
- SPR (sepiapterin reductase): dopa-responsive dystonia due to sepiapterin reductase deficiency (OMIM:612716)
- SQSTM1 (sequestosome 1): neurodegeneration with ataxia, dystonia, and gaze palsy, childhood-onset (OMIM:617145, 1/9)
- STUB1 (STIP1 homology and U-box containing protein 1): Autosomal recessive cerebellar ataxia due to STUB1 deficiency (ORPHA:412057, very rare)
- SUFU (SUFU negative regulator of hedgehog signaling): Isolated Joubert syndrome (ORPHA:475, very frequent); Joubert syndrome 32 (OMIM:617757, 4/4)
- TCTN1 (tectonic family member 1): Isolated Joubert syndrome (ORPHA:475, very frequent)
- TCTN2 (tectonic family member 2): Isolated Joubert syndrome (ORPHA:475, very frequent)
- TCTN3 (tectonic family member 3): Isolated Joubert syndrome (ORPHA:475, very frequent)
- TMEM107 (transmembrane protein 107): orofaciodigital syndrome 16 (OMIM:617563); Meckel syndrome 13 (OMIM:617562)
- TMEM138 (transmembrane protein 138): Joubert syndrome 16 (OMIM:614465, 8/11)
- TMEM216 (transmembrane protein 216): Joubert syndrome 2 (OMIM:608091)
- TMEM218 (transmembrane protein 218): Joubert syndrome 39 (OMIM:619562, 1/4); Isolated Joubert syndrome (ORPHA:475, very frequent)
- TMEM231 (transmembrane protein 231): Joubert syndrome 20 (OMIM:614970, 3/3)
- TMEM237 (transmembrane protein 237): Joubert syndrome with renal defect (ORPHA:220497, very frequent); Isolated Joubert syndrome (ORPHA:475, very frequent)
- TMEM67 (transmembrane protein 67): COACH syndrome 1 (OMIM:216360, 9/12); Joubert syndrome with hepatic defect (ORPHA:1454, very frequent); Isolated Joubert syndrome (ORPHA:475, very frequent); 1 more
- TOE1 (target of EGR1, exonuclease): pontocerebellar hypoplasia type 7 (OMIM:614969, 2/5)
- TOGARAM1 (TOG array regulator of axonemal microtubules 1): Joubert syndrome 37 (OMIM:619185, 1/5); Isolated Joubert syndrome (ORPHA:475, very frequent)
- TOMM40 (translocase of outer mitochondrial membrane 40): Early-onset autosomal dominant Alzheimer disease (ORPHA:1020, occasional)
- TPP1 (tripeptidyl peptidase 1): autosomal recessive spinocerebellar ataxia 7 (OMIM:609270, 1/1); Childhood-onset autosomal recessive slowly progressive spinocerebellar ataxia (ORPHA:284324, frequent)
- TREM2 (triggering receptor expressed on myeloid cells 2): Nasu-Hakola disease (ORPHA:2770, frequent); Early-onset autosomal dominant Alzheimer disease (ORPHA:1020, occasional)
- TUBA1A (tubulin alpha 1a): Tubulinopathy-associated dysgyria (ORPHA:467166, frequent)
- TUBB2B (tubulin beta 2B class IIb): Tubulinopathy-associated dysgyria (ORPHA:467166, frequent)
- TUBB3 (tubulin beta 3 class III): Tubulinopathy-associated dysgyria (ORPHA:467166, frequent); Cortical dysgenesis with pontocerebellar hypoplasia due to TUBB3 mutation (ORPHA:300570, occasional)
- TUBB4A (tubulin beta 4A class IVa): leukodystrophy, hypomyelinating, 6 (OMIM:612438, 2/11)
- TYROBP (transmembrane immune signaling adaptor TYROBP): Nasu-Hakola disease (ORPHA:2770, frequent)
- UFC1 (ubiquitin-fold modifier conjugating enzyme 1): neurodevelopmental disorder with spasticity and poor growth (OMIM:618076, 1/8)
- XRCC1 (X-ray repair cross complementing 1): spinocerebellar ataxia, autosomal recessive 26 (OMIM:617633, 1/1)
- ZC4H2 (zinc finger C4H2-type containing): Wieacker-Wolff syndrome, female-restricted (OMIM:301041); Wieacker-Wolff syndrome (OMIM:314580, occasional); Wieacker-Wolff syndrome (ORPHA:3454, very frequent)

Genes in whose patients this phenotype was looked for and not seen (1):
- ITPR1 : aniridia-cerebellar ataxia-intellectual disability syndrome (OMIM:206700, 0/2)
